Gene set: DUSP7
Species: Homo sapiens
Database: Harmonizome dataset Pathway Commons Protein-Protein Interactions
Description: dual specificity phosphatase 7. Dual-specificity phosphatases (DUSPs) constitute a large heterogeneous subgroup of the type I cysteine-based protein-tyrosine phosphatase superfamily. DUSPs are characterized by their ability to dephosphorylate both tyrosine and serine/threonine residues. DUSP7 belongs to a class of DUSPs, designated MKPs, that dephosphorylate MAPK (mitogen-activated protein kinase) proteins ERK (see MIM 601795), JNK (see MIM 601158), and p38 (see MIM 600289) with specificity distinct from that of individual MKP proteins. MKPs contain a highly conserved C-terminal catalytic domain and an N-terminal Cdc25 (see MIM 116947)-like (CH2) domain. MAPK activation cascades mediate various physiologic processes, including cellular proliferation, apoptosis, differentiation, and stress responses (summary by Patterson et al., 2009 [PubMed 19228121]).[supplied by OMIM, Dec 2009] (NCBI Entrez Gene Database, 1849)
Link: http://www.ncbi.nlm.nih.gov/gene/1849
Set type: interacting protein
Association: protein-protein associations from low-throughput or high-throughput protein-protein interaction data
Measurement: association by data aggregation

Genes (9):
EEF1A1 MAPK1 MAPK3 MAPK7 MAPK8 ELAVL1 MAPK14 UBC GHR
